GO term: leukemia inhibitory factor signaling pathway
Species: Bos taurus
Database: Gene Ontology annotations
Description: The series of molecular signals initiated by the binding of a leukemia inhibitory factor to its receptor on the surface of a target cell, and ending with the regulation of a downstream cellular process, e.g. transcription.
Identifier: GO:0048861
Synonyms: leukemia inhibitory factor signalling pathway
Parent terms: is a enzyme-linked receptor protein signaling pathway
Aspect: biological process
Evidence codes: IBA biological aspect of ancestor; IEA electronic annotation

Genes annotated directly (1):
- LIF (LIF interleukin 6 family cytokine): involved in, IBA

Genes annotated directly: involved in, IEA (4):
- IL6ST (interleukin 6 cytokine family signal transducer)
- JAK2 (Janus kinase 2)
- LIFR (LIF receptor subunit alpha)
- STAT3 (signal transducer and activator of transcription 3)
